Gene list: Dihydropyrimidine dehydrogenase deficiency ORPHA:1675
Species: Homo sapiens
Database: Enrichr library Orphanet Augmented 2021
Set type: genes associated with a disease
Resource: http://www.orphadata.org/

Genes (101):
- WIPF1 (WAS/WASL interacting protein family member 1)
- SIRPB1 (signal regulatory protein beta 1)
- TMEM71 (transmembrane protein 71)
- PSMB9 (proteasome 20S subunit beta 9)
- APOL3 (apolipoprotein L3)
- SELPLG (selectin P ligand)
- EVI2B (ecotropic viral integration site 2B)
- SP100 (SP100 nuclear body protein)
- CASP4 (caspase 4)
- CYTH4 (cytohesin 4)
- TLR4 (toll like receptor 4)
- JAK1 (Janus kinase 1)
- ALOX5AP (arachidonate 5-lipoxygenase activating protein)
- ARHGDIB (Rho GDP dissociation inhibitor beta)
- XAF1 (XIAP associated factor 1)
- IGSF6 (immunoglobulin superfamily member 6)
- GBP5 (guanylate binding protein 5)
- NR3C1 (nuclear receptor subfamily 3 group C member 1)
- BTN3A3 (butyrophilin subfamily 3 member A3)
- CARINH (colitis associated IRF1 antisense regulator of intestinal homeostasis)
- LYST (lysosomal trafficking regulator)
- SP110 (SP110 nuclear body protein)
- GLIPR1 (GLI pathogenesis related 1)
- TLR2 (toll like receptor 2)
- ITGB2 (integrin subunit beta 2)
- MBNL1 (muscleblind like splicing regulator 1)
- NCF2 (neutrophil cytosolic factor 2)
- TGFBR2 (transforming growth factor beta receptor 2)
- NLRC5 (NLR family CARD domain containing 5)
- CARD16 (caspase recruitment domain family member 16)
- DOCK10 (dedicator of cytokinesis 10)
- AOAH (acyloxyacyl hydrolase)
- GBP2 (guanylate binding protein 2)
- VNN2 (vanin 2)
- FLI1 (Fli-1 proto-oncogene, ETS transcription factor)
- DDX60L (DExD/H-box 60 like)
- GIMAP2 (GTPase, IMAP family member 2)
- TAPBPL (TAP binding protein like)
- HACD4 (3-hydroxyacyl-CoA dehydratase 4)
- TAGAP (T cell activation RhoGTPase activating protein)
- CYLD (CYLD lysine 63 deubiquitinase)
- ERAP1 (endoplasmic reticulum aminopeptidase 1)
- RGS18 (regulator of G protein signaling 18)
- BTN3A2 (butyrophilin subfamily 3 member A2)
- DDX60 (DExD/H-box helicase 60)
- VSIR (V-set immunoregulatory receptor)
- IRF2 (interferon regulatory factor 2)
- APBB1IP (amyloid beta precursor protein binding family B member 1 interacting protein)
- IRF1 (interferon regulatory factor 1)
- MR1 (major histocompatibility complex, class I-related)
- EVI2A (ecotropic viral integration site 2A)
- GIMAP8 (GTPase, IMAP family member 8)
- PTPRE (protein tyrosine phosphatase receptor type E)
- TRIM38 (tripartite motif containing 38)
- UBA7 (ubiquitin like modifier activating enzyme 7)
- TRIM22 (tripartite motif containing 22)
- C3AR1 (complement C3a receptor 1)
- GSAP (gamma-secretase activating protein)
- CTSS (cathepsin S)
- PTPRC (protein tyrosine phosphatase receptor type C)
- APOL6 (apolipoprotein L6)
- GPR65 (G protein-coupled receptor 65)
- GIMAP4 (GTPase, IMAP family member 4)
- GIMAP5 (GTPase, IMAP family member 5)
- IFIT3 (interferon induced protein with tetratricopeptide repeats 3)
- DOCK2 (dedicator of cytokinesis 2)
- GIT2 (GIT ArfGAP 2)
- PTPN22 (protein tyrosine phosphatase non-receptor type 22)
- TLR1 (toll like receptor 1)
- IFI44L (interferon induced protein 44 like)
- SAMD9 (sterile alpha motif domain containing 9)
- LSP1 (lymphocyte specific protein 1)
- IFI16 (interferon gamma inducible protein 16)
- GBP3 (guanylate binding protein 3)
- CARD6 (caspase recruitment domain family member 6)
- IRAK3 (interleukin 1 receptor associated kinase 3)
- B2M (beta-2-microglobulin)
- OAS2 (2'-5'-oligoadenylate synthetase 2)
- SAMD9L (sterile alpha motif domain containing 9 like)
- NLRP3 (NLR family pyrin domain containing 3)
- CMAHP (cytidine monophospho-N-acetylneuraminic acid hydroxylase, pseudogene)
- CPQ (carboxypeptidase Q)
- SRGN (serglycin)
- IL7R (interleukin 7 receptor)
- MS4A6A (membrane spanning 4-domains A6A)
- CREBRF (CREB3 regulatory factor)
- SLFN11 (schlafen family member 11)
- DPYD (dihydropyrimidine dehydrogenase)
- FYB1 (FYN binding protein 1)
- SIGLEC9 (sialic acid binding Ig like lectin 9)
- CASP1 (caspase 1)
- CLEC2B (C-type lectin domain family 2 member B)
- BTN3A1 (butyrophilin subfamily 3 member A1)
- GBP1 (guanylate binding protein 1)
- IFI44 (interferon induced protein 44)
- SLC9A9 (solute carrier family 9 member A9)
- ALPK1 (alpha kinase 1)
- LY96 (lymphocyte antigen 96)
- TNFSF13B (TNF superfamily member 13b)
- FGL2 (fibrinogen like 2)
- ANKRD44 (ankyrin repeat domain 44)
